# Miyoshi muscular dystrophy 1

Organism: Rattus norvegicus
Source: Rat Genome Database disease ontology annotations
Evidence codes: ISO sequence orthology

A Miyoshi muscular dystrophy that has material basis in mutation in the DYSF gene on chromosome 2p13.

Genes annotated directly (2):
- Pip5k1c (phosphatidylinositol-4-phosphate 5-kinase type 1 gamma): ISO from ClinVar PMID:25741868
- Dysf (dysferlin): ISO from OMIM; ISO from ClinVar PMID:10766988

Identifier: DOID:0070199
Synonyms: Miyoshi myopathy 1; MMD1
Parent terms: is a autosomal recessive disease; is a Miyoshi muscular dystrophy
